Organism: Caenorhabditis elegans
Source: WormBase anatomy annotations

Genes expressed here: enriched, WBPaper00061651 (56):
- C34F6.11 (MARVEL domain-containing protein)
- C44B12.6 (AAI domain-containing protein;Clip domain-containing protein;uncharacterized protein)
- cdka-1 (Cyclin-dependent kinase 5 activator 1)
- chdp-1 (Calponin homology domain-containing protein)
- eat-4 (Major facilitator superfamily (MFS) profile domain-containing protein;putative vesicular glutamate transporter eat-4)
- egl-21 (Carboxypeptidase E)
- F22F4.4 (uncharacterized protein)
- F58H1.7 (Prohormone-4)
- flp-26 (GGAGEPLAFSPDMLSLRF-amide)
- flp-5 (GAKFIRF-amide)
- gtnt-18 (Glycosyltransferase family 92 protein)
- K02F2.5 (Conserved secreted protein)
- K10C9.1 (Neuropeptide-Like Protein)
- lntl-1 (LIN-24 (Twenty-four) Like)
- msa-1 (uncharacterized protein)
- nlp-10 (Neuropeptide-Like Protein)
- nlp-101 (Neuropeptide-Like Protein)
- nlp-14 (Neuropeptide-Like Protein)
- nlp-17 (Neuropeptide-Like Protein)
- nlp-41 (Neuropeptide-Like Protein)
- nlp-50 (Neuropeptide-Like Protein)
- nlp-55 (Neuropeptide-Like Protein)
- nlp-61 (Neuropeptide-Like Protein)
- nlp-89 (Neuropeptide-Like Protein)
- npr-2 (G-protein coupled receptors family 1 profile domain-containing protein)
- npr-26 (G-protein coupled receptors family 1 profile domain-containing protein)
- nra-1 (Nicotinic receptor-associated protein 1)
- nssp-13 (Neuropeptide-Like Protein)
- nssp-30 (AAI domain-containing protein)
- nssp-34 (neuronal small secreted protein)
- nssp-39 (Neuropeptide-Like Protein)
- nssp-48 (Neuropeptide-Like Protein)
- nssp-64 (neuronal small secreted protein)
- nssp-86 (neuronal small secreted protein)
- pdf-2 (Pigment dispersing factor homolog pdf-2)
- pgal-1 (putative peptidyl-alpha-hydroxyglycine alpha-amidating lyase pgal-1)
- pghm-1 (putative peptidylglycine alpha-hydroxylating monooxygenase 1)
- rga-6 (Rho-GAP domain-containing protein)
- rgs-2 (RGS domain-containing protein;Regulator of G-protein signaling rgs-2)
- rplp-1 (Large ribosomal subunit protein P1)
- rskn-1 (Putative ribosomal protein S6 kinase alpha-1;Ribosomal protein S6 kinase)
- sbt-1 (Neuroendocrine protein 7B2)
- scrm-2 (Phospholipid scramblase)
- snet-1 (Protein snet-1)
- srh-59 (Serpentine Receptor, class H)
- sru-39 (Serpentine Receptor, class T)
- T05H10.8 (peroxiredoxin-like family protein)
- tbc-16 (Rab-GAP TBC domain-containing protein)
- tpan-1 (Antitoxin)
- twk-8 (Potassium channel domain-containing protein)
- ubh-1 (Ubiquitin carboxyl-terminal hydrolase)
- ugt-59 (glucuronosyltransferase)
- Y43F8B.2 (GSKIP domain-containing protein)
- Y45F10D.15 (Serpentine Receptor, class Z)
- zig-5 (Zwei Ig domain protein zig-5)
- ZK380.6 (uncharacterized protein)

Further genes annotated to more specific terms (234):
acc-2, ace-2, acr-15, acr-19, acr-2, acr-23, acr-5, apt-9, arrd-4, asic-1, atln-2, B0198.3, B0207.10, B0393.7, best-23, C02G6.1, C10B5.3, C15C8.4, C15H9.3, C16D9.9, C37C3.11, C39B10.1, C50F4.9, C56G2.4, cam-1,
ceh-100, ceh-14, ceh-18, ceh-21, ceh-30, ceh-38, ceh-39, ceh-41, ceh-43, ceh-44, ceh-48, ceh-5, ceh-58, ceh-74, ceh-82, ceh-88, ceh-89, ceh-9, clc-27, clec-221, cnd-1, coq-8, cyp-25A5, D1054.9, dcar-1,
del-9, dgk-5, dgn-1, dhs-16, dkf-1, dkf-2, dop-1, dop-6, efn-2, egl-47, egl-6, F14D7.4, F15H10.7, F16G10.15, F17C11.13, F20D6.8, F22H10.6, F44F4.10, F45F2.9, F48C5.2, F53B2.10, F55B11.4, F55G11.1, F55G7.3, F56F3.7,
F57C9.6, famk-1, flp-24, fmi-1, frpr-18, frpr-7, frpr-8, frpr-9, gcy-12, gcy-29, glr-1, glr-5, gnrr-1, gpa-11, gpa-14, gpa-18, gpa-9, grl-7, H35B03.1, his-70, hlh-14, hot-2, hot-7, hum-5, ins-30,
inx-13, inx-19, inx-3, inx-7, irx-1, K02D3.1, K06H7.1, K06H7.8, K08B12.1, K08C7.1, kqt-1, lgc-12, lgc-49, lgc-57, lin-11, lin-41, lips-7, M03F8.6, mboa-1, mbr-1, mec-8, mgl-1, mir-124, mir-234, mpz-1,
ncs-6, neto-1, nhr-83, nlp-21, nlp-36, nlp-68, nlp-8, nmgp-1, npr-11, npr-17, npr-20, nssp-18, nssp-23, nssp-32, nssp-81, ntr-1, ntr-2, pax-3, pbo-6, pdfr-1, pros-1, prx-3, pxn-2, qui-1, R05G6.1,
R07A4.2, R07B1.5, R11G1.7, R13H7.2, rpi-1, sax-3, seld-1, ser-1, ser-3, set-15, shk-1, snf-11, spi-3, spv-1, sra-10, sra-5, sra-6, srab-14, srbc-19, srd-33, srd-8, sre-14, sre-22, sre-3, sre-4,
srg-32, srh-277, srh-68, srh-69, sri-1, srj-7, sro-1, sru-17, sru-18, sru-47, srv-32, srx-45, str-84, sulp-1, swt-2, T01B6.1, T02D1.4, T05C1.2, T06A10.106, T19D7.5, T20B3.14, tag-191, tkr-2, trhr-1, trp-2,
twk-13, twk-17, twk-9, tyra-3, ugt-50, uig-1, ule-3, unc-36, unc-53, unc-6, unc-7, unc-73, unc-9, vab-15, Y113G7B.11, Y17G7B.22, Y18H1A.18, Y32H12A.1, Y43F8B.20, Y47A7.2, Y48C3A.5, Y50D4B.6, Y54E2A.10, Y62H9A.14, Y65B4A.2,
Y6E2A.5, Y77E11A.16, zag-1, ZC21.6, ZC581.9, ZK1053.1, ZK1053.6, ZK742.6, znf-474

Structure: PVQ
Neuron class of two interneurons, cell bodies in lumber ganglia.
Identifier: WBbt:0006976
Parent terms: is a interneuron; is a nerve ring neuron
Child terms with annotated genes: PVQR (97); PVQL (275)
